# TG(16:0/18:3(9Z,12Z,15Z)/20:4(5Z,8Z,11Z,14Z))

Organism: Homo sapiens
Source: Harmonizome dataset HMDB Metabolites of Enzymes
Set type: metabolite
Association: protein-metabolite associations by manual literature curation
Measurement: association by literature curation

Genes (34):
APOA1 APOA4 APOA5 APOB APOC3 APOE CD36 CEL CES1 CETP CPT1A CPT1B CPT2 DGAT1 DGAT2 LIPA LIPC LIPE LIPF LIPG LPL MGLL MOGAT1 MOGAT2 MOGAT3
MTTP P4HB PLB1 PNLIP PNLIPRP1 PNLIPRP2 PNPLA3 PNPLA4 SLC27A1

Link: http://www.hmdb.ca/metabolites/HMDB44490
